Disease: X-linked deafness 1
Species: Saccharomyces cerevisiae S288C
Database: Alliance of Genome Resources disease annotations
Description: An X-linked nonsyndromic deafness characterized by congenital profound sensorineural hearing loss in males and mild to moderate high-frequency hearing loss in heterozygous females that has material basis in mutation in the PRPS1 gene on chromosome Xq22.3.
Identifier: DOID:0111739
Synonyms: DFN2; DFNX1; hearing loss, X-linked 1; X-linked deafness 2, sensorineural congenital
Parent terms: is a X-linked nonsyndromic deafness
Evidence codes: IEA electronic annotation

Associated genes (3):
- PRS3 (ribose phosphate diphosphokinase subunit PRS3): implicated via orthology, IEA based on PRPS1 (Hsa), Prps1 (Mmu)
- PRS2 (ribose phosphate diphosphokinase subunit PRS2): implicated via orthology, IEA based on PRPS1 (Hsa), Prps1 (Mmu)
- PRS4 (ribose phosphate diphosphokinase subunit PRS4): implicated via orthology, IEA based on PRPS1 (Hsa), Prps1 (Mmu)
